Organism: Sus scrofa
Source: Gene Ontology annotations
Aspect: molecular function
Evidence codes: IEA electronic annotation

Genes annotated directly (1):
- TRMT10C (tRNA methyltransferase 10C, mitochondrial RNase P subunit): enables, IEA

GO term: tRNA (adenine(9)-N1)-methyltransferase activity
Catalysis of the reaction: adenosine(9) in tRNA + S-adenosyl-L-methionine = H+ + N(1)-methyladenosine(9) in tRNA + S-adenosyl-L-homocysteine.
Identifier: GO:0160106
Synonyms: tRNA (adenine(9)-N(1))-methyltransferase activity; tRNA m(1)A(9)-methyltransferase; tRNA(m(1)G(9)/m(1)A(9))-methyltransferase
Parent terms: is a tRNA (adenine) methyltransferase activity
